Organism: Homo sapiens
Source: Harmonizome dataset DisGeNET Gene-Disease Associations
Set type: disease
Association: gene-disease associations curated from genetic association studies
Measurement: genetic association by data aggregation from genome-wide association and other genetic association studies

Genes (62):
- SCD (stearoyl-CoA desaturase)
- EREG (epiregulin)
- GSTP1 (glutathione S-transferase pi 1)
- LIFR (LIF receptor subunit alpha)
- IKBKB (inhibitor of nuclear factor kappa B kinase subunit beta)
- CLDN4 (claudin 4)
- FANCD2 (FA complementation group D2)
- DCK (deoxycytidine kinase)
- CALCR (calcitonin receptor)
- PTGS2 (prostaglandin-endoperoxide synthase 2)
- EGFR (epidermal growth factor receptor)
- MTHFR (methylenetetrahydrofolate reductase)
- PIK3CG (phosphatidylinositol-4,5-bisphosphate 3-kinase catalytic subunit gamma)
- FCGR2A (Fc gamma receptor IIa)
- HIF1A (hypoxia inducible factor 1 subunit alpha)
- IL31 (interleukin 31)
- JAK2 (Janus kinase 2)
- TP53 (tumor protein p53)
- LIG3 (DNA ligase 3)
- S100B (S100 calcium binding protein B)
- AREG (amphiregulin)
- IL33 (interleukin 33)
- SOD2 (superoxide dismutase 2)
- HGF (hepatocyte growth factor)
- PIK3CA (phosphatidylinositol-4,5-bisphosphate 3-kinase catalytic subunit alpha)
- PIK3CB (phosphatidylinositol-4,5-bisphosphate 3-kinase catalytic subunit beta)
- MCC (MCC regulator of Wnt signaling pathway)
- GRM5 (glutamate metabotropic receptor 5)
- HCAR2 (hydroxycarboxylic acid receptor 2)
- IKZF3 (IKAROS family zinc finger 3)
- EGF (epidermal growth factor)
- CDA (cytidine deaminase)
- IKBKE (inhibitor of nuclear factor kappa B kinase subunit epsilon)
- JAZF1 (JAZF zinc finger 1)
- CA14 (carbonic anhydrase 14)
- BRCA1 (BRCA1 DNA repair associated)
- CCND1 (cyclin D1)
- IL6 (interleukin 6)
- KRAS (KRas proto-oncogene, GTPase)
- XRCC1 (X-ray repair cross complementing 1)
- NOS3 (nitric oxide synthase 3)
- CXCL8 (C-X-C motif chemokine ligand 8)
- CLDN2 (claudin 2)
- XRCC5 (X-ray repair cross complementing 5)
- RAD51 (RAD51 recombinase)
- ARG1 (arginase 1)
- S100A1 (S100 calcium binding protein A1)
- TGFB1 (transforming growth factor beta 1)
- CALR (calreticulin)
- MLH1 (mutL homolog 1)
- ABCB1 (ATP binding cassette subfamily B member 1)
- BRAF (B-Raf proto-oncogene, serine/threonine kinase)
- CLDN1 (claudin 1)
- ABCG2 (ATP binding cassette subfamily G member 2 (JR blood group))
- PIK3CD (phosphatidylinositol-4,5-bisphosphate 3-kinase catalytic subunit delta)
- GSTA1 (glutathione S-transferase alpha 1)
- SLC6A8 (solute carrier family 6 member 8)
- FCGR3A (Fc gamma receptor IIIa)
- MAP2K7 (mitogen-activated protein kinase kinase 7)
- IL1B (interleukin 1 beta)
- ANTXR2 (ANTXR cell adhesion molecule 2)
- IL10 (interleukin 10)

Gene list: Skin Toxicity
Link: https://www.disgenet.org/browser/0/1/0/C1167791
